Abnormal renal tubular resorption
Homo sapiens, Human Phenotype Ontology gene annotations

An abnormality of renal absorption.

Identifier: HP:0011038
Synonyms: Abnormal renal resorption; Abnormality of renal resorption
Parent terms: is a Renal tubular dysfunction
Child terms with annotated genes: Renal Fanconi syndrome (25); Impaired renal concentrating ability (7); Increased renal tubular phosphate reabsorption (1); Impaired renal tubular reabsorption of chloride (1); Impaired renal tubular reabsorption of magnesium (1); Impaired renal tubular reabsorption of phosphate (1); Impaired renal tubular reabsorption of bicarbonate (1)

Genes with this phenotype in their diseases (1):
- RRAGD (Ras related GTP binding D): Kidney tubulopathy-dilated cardiomyopathy syndrome (ORPHA:73224, frequent)

Further genes annotated to more specific terms (35):
- CNNM2 (cyclin and CBS domain divalent metal cation transport mediator 2)
- RRM2B (ribonucleotide reductase regulatory TP53 inducible subunit M2B)
- IVD (isovaleryl-CoA dehydrogenase)
- CLCNKA (chloride voltage-gated channel Ka)
- CTNS (cystinosin, lysosomal cystine transporter)
- FASTKD2 (FASTK mitochondrial RNA regulator 2)
- BCS1L (BCS1 ubiquinol-cytochrome c reductase complex chaperone)
- COX6B1 (cytochrome c oxidase subunit 6B1)
- COA8 (cytochrome c oxidase assembly factor 8)
- CLCNKB (chloride voltage-gated channel Kb)
- TACO1 (translational activator of cytochrome c oxidase I)
- SCO2 (synthesis of cytochrome C oxidase 2)
- SLC12A3 (solute carrier family 12 member 3)
- PIGA (phosphatidylinositol glycan anchor biosynthesis class A)
- SLC4A4 (solute carrier family 4 member 4)
- SCO1 (synthesis of cytochrome C oxidase 1)
- COX10 (cytochrome c oxidase assembly factor heme A:farnesyltransferase COX10)
- OCRL (OCRL inositol polyphosphate-5-phosphatase)
- VIPAS39 (VPS33B interacting protein, apical-basolateral polarity regulator, spe-39 homolog)
- FAH (fumarylacetoacetate hydrolase)
- HNF1B (HNF1 homeobox B)
- BSND (barttin CLCNK type accessory subunit beta)
- HNF4A (hepatocyte nuclear factor 4 alpha)
- GATM (glycine amidinotransferase)
- CEP290 (centrosomal protein 290)
- FAM20A (FAM20A golgi associated secretory pathway pseudokinase)
- SURF1 (SURF1 cytochrome c oxidase assembly factor)
- SEC61A1 (SEC61 translocon subunit alpha 1)
- GALNT3 (polypeptide N-acetylgalactosaminyltransferase 3)
- MT-TN (mitochondrially encoded tRNA asparagine)
- POLRMT (RNA polymerase mitochondrial)
- VPS33B (VPS33B late endosome and lysosome associated)
- MT-TS1 (mitochondrially encoded tRNA serine 1 (UCN))
- NPHP1 (nephrocystin 1)
- COX15 (cytochrome c oxidase assembly factor COX15)
